# Myofibril

Organism: Homo sapiens
Source: Harmonizome dataset COMPARTMENTS Text-mining Protein Localization Evidence Scores 2025
Set type: cellular component
Association: protein-cellular component associations from automated text-mining of biomedical literature
Measurement: association by text-mining

The contractile element of skeletal and cardiac muscle; a long, highly organized bundle of actin, myosin, and other proteins that contracts by a sliding filament mechanism. (Gene Ontology, GO_0030016)

Genes (1000):
TNNT2, NPPB, MYH14, CKM, CKMT2, CKMT1B, CKB, MYBPC3, MB, MYH6, MYH7, ACE, MYL2, RYR2, NPPA, IL6, TPM1, FBF1, GPT, NEB, ACTC1, MYL3, PIK3C2A, ACTN2, GATA4,
TTF2, TNNI1, MYBPC2, KCTD11, GJA1, TCAP, FABP3, RYR1, TNNT1, AGXT, MYOD1, INS, CSRP3, F3, DMD, CALM3, MYOG, GDF15, FLNC, DNAH8, ACE2, CALML3, CALML6, CALML5, CALML4,
MYOT, TNNI2, TNNT3, SCN5A, MEF2C, TBX5, CST3, MYL7, NKX2-5, RBM20, OBSCN, TNF, LDB3, MYL1, FBXO32, TPM2, GAPDH, TRIM63, ACTN3, IL1B, LGALS3, EDN1, TTR, ATP2A2, MYOZ1,
MYPN, MYOZ2, MSTN, BAG3, TGFB1, TMOD1, AKT1, PRKACG, MYH2, CAPN3, PRKACB, GPT2, CACNA1C, ACTA1, MYF5, VCL, FN1, IGF1, TNNC2, JPH2, PAX7, MYH4, MYL4, NEBL, TMOD4,
VWF, CAV3, MYBPC1, LMNA, MYOM1, CASP3, MYF6, CASQ2, MYH3, ISL1, MYH1, KCNH2, IL10, HAND2, HCN4, PECAM1, UNC45B, PPARGC1A, PKP2, NR3C2, MPO, TMOD3, MYL12B, MMEL1, ANKRD1,
TMOD2, CAPZA1, ATP2A1, MYOM2, CAPZA2, MTOR, P2RY12, CTNS, MYL11, LCN2, PLAT, MYOCD, ADM, CXCL8, LMOD3, LMOD2, PRKAG2, MYL9, TRDN, CCL2, TNNI3, NANOS3, BMP4, KCNJ2, ERC2,
PXDNL, MYH8, MYL6, SRF, MBNL1, IL1A, TBX20, BCL2, PDLIM3, CASQ1, ADRB1, PIK3CG, KCNQ1, CD4, GJA5, PIK3CA, SLC5A2, POU5F1, SGCD, DYSF, MMP9, PIK3CB, IFNG, TLN1, MEF2A,
CLSTN1, TRIM54, PRKG1, TLN2, MUTYH, CAPN1, TPM3, GOT2, CD8A, FLNA, ANKRD2, TP53, CRYAB, PYGB, FHL2, PLEC, MYOM3, ADRB2, FLNB, CYCS, KIT, ERBB2, MYH7B, AGTR1, PVALB,
ACTN1, SYNM, VCAM1, MMP2, KBTBD13, CTNNB1, DSG2, ENO3, SLC8A1, POSTN, PTPRC, GSK3B, NANOG, PYGM, ERLN, DAG1, ATP4A, UTRN, MESP1, KLHL41, ATP12A, MAPK3, HIF1A, KLHL40, SOX2,
PTRH2, DES, SYNPO2, KDR, CAPN2, IL18, SLC2A4, MYLK2, GSN, THY1, ICAM1, SERPINE1, CD34, SMYD1, MYC, PDE5A, YIPF1, CD68, TBX18, CFL2, HSPA4, TIMP1, RHOA, ADIPOQ, CCN2,
IRX4, MYL12A, MYH11, SYNPO2L, CSF3, ITGA2B, KNG1, SCIN, IL2, CDH2, FGF23, HSPB1, GPX3, BAX, SIRT1, HSPB7, KLF4, FGF10, PPARG, PTX3, ALPK3, CLCN1, COL1A1, MBNL2, GPX5,
FGF8, GPX7, GPX6, GPX8, GPX2, DTNA, CELF1, PPARA, S100B, ILK, FGF4, STAT3, TRIM55, SGCA, INSR, SERPINC1, KCNA3, MFN2, FOXO3, CALD1, PAX3, PDGFRA, FGF16, PYGL, CMYA5,
FPGT-TNNI3K, JUN, ALDH7A1, FGF5, MBNL3, FGF6, APLN, SLN, HSPB2, NOL6, MYOZ3, FGF9, FGF7, FGF17, KCND3, LEP, LMOD1, PRKD1, ACTG1, FGF18, DMPK, TMPRSS2, PLG, MYLK3, FKBP1B,
FGF3, FGF22, HSPB8, ANK2, DNTT, HAVCR1, FGF20, TMEM43, ACTA2, FOXO1, ENO2, APOE, CDH5, APOB, TRIM67, NEXN, DLC1, HSPB3, SRC, NAT8, B2M, APOA1, ASPH, CACNA1S, PGF,
ITGB1BP2, HSPB6, SGCG, CXXC1, JUP, LGALS4, COL3A1, NFKB1, GCG, TAGLN, PHC3, S100A1, GLS2, TLR4, KCNA5, IL33R, EGF, XIRP1, HDAC4, XDH, H3-3B, ENTPD2, ADAMTS13, CYBB, H3C13,
H3-4, H3C7, ENG, H3-5, H3-7, NANOS1, EGFR, HSP90AA1, RPS6KB1, GATA6, TPM4, COL1A2, PAPPA, GFAP, RBM24, CAGE1, CTSS, LAMP2, BMP10, HMOX1, MEF2D, HSP90AB1, IL4, NRG1, IGFBP7,
MYO18B, PLN, PITX2, MYH13, BECN1, SORBS2, MCU, SELE, ITGB1, CD274, HDAC9, SMAD3, SMAD2, PKM, SYNC, CAMK2D, IL33, PRKCA, PLA2G7, TRIM26, KCNE1, PIK3C3, PDK4, RYR3, CTLA4,
CD36, MYLK, OBSL1, CDH17, TIMP2, MTM1, QDPR, DNAJB6, CXCL12, FGF13, ANK1, BIN1, AGRN, ANKRD23, PDLIM5, LAMA2, DPP4, XIRP2, CNN1, PRKD3, BNIP3, TBX3, JPH1, SPEG, MYL6B,
CCL3, STAC3, GPKOW, GLB1, PCSK9, DNM1L, SMARCD3, NCAM1, SCARB1, CAMK2G, AKAP6, TRIM32, CTRB1, IL7, HEY2, MYMK, VASP, LAPTM4A, SCARB2, PXDN, CTRB2, PALLD, CAPZB, MFN1, PGAM2,
THBD, SQSTM1, CASP9, LOX, NOX4, TCF21, ESR1, HSPG2, TPI1, APLNR, CTF1, PDCD1, CTSL, IGF2, LIMS1, ANXA5, CD44, TFAM, PF4, HMGCR, NLRP3, UCP3, POMC, ANGPT2, FNDC5,
ITPR1, CYP3A4, NPPC, FST, VDAC1, CSF2, TMSB4X, NFE2L2, LIF, SDF4, ITPR3, CAMK4, CD40LG, DSC3, EMD, CAV1, CA3, TRIM72, GRK2, ITGA7, NES, JAK2, SIRT3, IRS1, COX4I1,
CCND1, PDGFRB, NFATC4, PTGS2, PDE4A, ITGAM, DKK1, FBN1, ACTN4, SOX17, CXCR4, PFN1, MAP1LC3B, PRTN3, WT1, PNMA3, MYBPH, SSPN, TNFRSF11A, BMP2, RAPGEF3, STIM1, SOD2, SMYD2, MUSK,
COL6A1, RAPGEF4, TGFB3, RCAN1, FOS, SRXN1, SHOX2, STUB1, FIS1, KCND2, CTNNA3, AKAP1, SYNE1, CTSB, EDNRA, PPP1R12A, MAP2K1, CASP1, PTEN, SCN4A, ATG5, RIPK2, PPARGC1B, CEACAM5, PFN3,
HMGB1, ZYX, MAPK14, PDLIM1, IFNA1, SELENON, ERBB4, PARVA, CREB1, HSPA8, ADRB3, FXYD1, KCNJ3, FHOD1, PPARD, SOD1, SRL, PFN4, ANGPT1, CS, GNAQ, ESRRA, GLP1R, ACVR2B, MYBPHL,
MYH10, IL1RN, MMP1, TAC1, OXCT1, CCR2, CDC42, KCNIP2, VTN, BGN, NT5E, HES3, PPIF, CYP2C19, PDE3A, ESRRG, LRRC39, PTK2, CEBPD, ATG7, AURKB, PCNA, BCL2L1, FABP1, IGF1R,
NOTCH1, CACNA1D, CTRL, FKRP, KCNE2, PDE4D, CELF4, FLT1, TEK, OLR1, CD19, SPTAN1, ARRB2, SNTA1, BGLAP, RETN, IL13, SAA2, HSPA5, ACHE, NFATC1, BDNF, FUT4, SMN1, LIN28A,
CCL5, TNFRSF11B, ZFPM2, CNBP, FABP4, SERPINA1, DCN, TOP2B, MMP3, POTEF, SGCB, PINK1, ACTG2, APP, TGFB2, MAPK1, TLR2, SMPX, SLCO6A1, RETNLB, MAPT, HDAC5, OXT, FURIN, SDC1,
LUM, MYL5, PRL, ARRB1, FKTN, IFNA2, CCND2, LRRC10, SOX6, OGA, CELF2, HPRT1, SLC9A1, LDHA, NFATC3, HOPX, WNT3A, CALR, MAPK12, SVIL, CPT1B, MMP8, GSR, GATA5, S100G,
TG, CACNB1, TRPC6, SMN2, MYLK4, GHRL, PPP2R5A, TOMM20, KLF15, FCGR3B, IL5, S100A4, LOC124905743, CACNB2, ABCC9, HSPA1B, SMTN, TGFBR1, PPP1R12B, SPARC, F7, ALPL, MAPK11, NBR1, NPR1,
CDKN2A, CD38, DNM2, MIXL1, UNC45A, KL, JPH4, TRPC3, SMAD4, CACNA1G, THBS1, AMPD1, ALDH1A2, NR2F2, MAPK7, MAPK8, JPH3, CALM2, CTSD, FGF21, CHRNA1, PPP1R14A, C3, PTPN11, ABLIM1,
IDH2, CCL4, PPP1CB, ACO2, ULK1, IL15, CACNA2D1, TIMP4, MAF, COL6A2, ACADVL, FIP1L1, MCAT, AHSG, CXCL1, THBS4, LPA, TNFRSF1A, IFNB1, TEAD1, MGAM, AKAP13, GDF11, AGTR2, SYNE2,
NEFL, AGER, PGK1, RAPSN, CDPF1, HDAC1, RBFOX1, WNT11, PPIG, YAP1, UCP2, TBL1X, KCNA4, EGR1, IL6R, NR3C1, ABL1, FZR1, SIRPA, CALM1, BMAL1, ANK3, SLC2A1, DICER1, MYH15,
LOC112694756, SCN1B, KCNJ5, BCHE, CASP8, CHRNG, ANO5, MEIS1, FBXL22, TNFSF12, MYH9, SNCA, FGF1, C1S, AKAP9, FXN, CPT2, CD163, SORBS1, TARDBP, LPL, MRTFA, TAGLN2, ADCY6, IGFN1,
OGN, NRF1, KCNJ11, RBFOX2, PFKM, VCP, SDHA, PGM1, MYD88, VIM, ALPG, IL2RA, FKBP1A, RLN2, DDR2, AKAP7, BRAF, KEAP1, COL6A3, ADRA1A, ACADM, EEF2, DUOX1, EDNRB, SHH,
PF4V1, PAX6, FOXA2, DUX4, PPP1R12C, SLC25A4, KCNJ8, LALBA, SYPL2, NANOS2, TBX2, HADHA, ROCK1, PROM1, STAT1, WNT5A, ESM1, CMA1, OCM, MAPK13, NMRK2, APELA, KY, CEL, IFNA16,
PARVB, NGF, MTMR1, IFNA14, CXCL9, IFNA21, IFNA6, IFNA5, IFNA10, EIF4EBP1, SOX9, JAG1, IFNA8, MTHFR, PLEK, IFNA7, IFNA13, H2BC21, COPS3, CA2, COL4A1, CCNL2, FERMT2, IDH1, IFNA17,
PRKCE, RUNX2, TJP1, ALPP, MRC1, PML, NFKBIA, IFNA4, SCN10A, SCN4B, CCNA2, METAP1, SDHC, SUCO, CACNA1H, PLEK2, FSCN1, WASL, HAMP, HAND1, ALK, TRAT1, NPRL2, TBX6, MFF,
HRC, F2R, TRPC1, PARP1, EIF3F, TFRC, AKAP5, CPT1C, NTRK1, SST, RUNX1, CCL7, PDE1C, NPRL3, EP300, TNFRSF12A, MMP12, THBS2, CHI3L1, CCM2, ALDH2, FOXP3, BSG, AHNAK, KCNJ12,
SIX1, MLYCD, SMAD7, IGFBP5, DNAL1, ANXA8L1, TAGLN3, PPP1R1A, DUOX2, ELANE, CAVIN4, CASR, RGS2, COX6A2, PPP3CB, COL5A1, MAP3K5, CALR3, FSTL1, PPP6R3, CDK1, ERVW-1, FGFR1, BMPR2, EEF1A2,
NODAL, NDUFAF3, ADAM17, SNAI1, MICU1, PYROXD1, COL18A1, LMCD1, STK11, HDAC2, FBL, APOH, MUC1, MCAM, ATP1A2, UBL4A, GRK5, ESR2, PCSK5, ITGB3, AMPD3, AKT2, FMOD, LDHC, TRIM21

Link: http://amigo.geneontology.org/amigo/term/GO:0030016
